Organism: Homo sapiens
Source: DGIdb

Targets (17):
- APBB1 (amyloid beta precursor protein binding family B member 1): TTD
- POLD2 (DNA polymerase delta 2, accessory subunit): inhibitor; ChEMBL
- POLA2 (DNA polymerase alpha 2, accessory subunit): inhibitor; ChEMBL
- FLT3 (fms related receptor tyrosine kinase 3): inhibitor; MyCancerGenomeClinicalTrial
- POLD3 (DNA polymerase delta 3, accessory subunit): inhibitor; ChEMBL
- RRM2 (ribonucleotide reductase regulatory subunit M2): inhibitor; ChEMBL, GuideToPharmacology
- POLE (DNA polymerase epsilon, catalytic subunit): inhibitor; ChEMBL
- RRM1 (ribonucleotide reductase catalytic subunit M1): inhibitor; ChEMBL, GuideToPharmacology, TEND, TdgClinicalTrial
- POLA1 (DNA polymerase alpha 1, catalytic subunit): inhibitor; ChEMBL, TEND, TdgClinicalTrial
- POLE3 (DNA polymerase epsilon 3, accessory subunit): inhibitor; ChEMBL
- RRM2B (ribonucleotide reductase regulatory TP53 inducible subunit M2B): inhibitor; ChEMBL
- POLD4 (DNA polymerase delta 4, accessory subunit): inhibitor; ChEMBL
- POLE2 (DNA polymerase epsilon 2, accessory subunit): inhibitor; ChEMBL
- PRIM1 (DNA primase subunit 1): inhibitor; ChEMBL
- POLD1 (DNA polymerase delta 1, catalytic subunit): inhibitor; ChEMBL
- PRIM2 (DNA primase subunit 2): inhibitor; ChEMBL
- AR (androgen receptor): DTC

Compound: CLOFARABINE
